Disease: pituitary gland disease
Species: Xenopus laevis
Database: Alliance of Genome Resources disease annotations
Description: An endocrine system disease that is located in the pituitary gland.
Identifier: DOID:53
Synonyms: Adenohypophyseal Disease; adenohypophyseal diseases; Anterior Pituitary Disease; anterior pituitary diseases; Hypophyseal Disorder; hypophyseal disorders
Parent terms: is a hypothalamic disease; is a endocrine system disease
Child terms with annotated genes: isolated growth hormone deficiency type IB (2); hyperpituitarism (8); inappropriate ADH syndrome (3); Pituitary Neoplasms (26); hypopituitarism (30); diabetes insipidus (14)
Evidence codes: IEA electronic annotation

Associated genes (10):
- esr2.L (estrogen receptor 2 L homeolog): marker via orthology, IEA based on ESR2 (Hsa)
- ghrh.L (growth hormone releasing hormone L homeolog): implicated via orthology, IEA based on GHRH (Hsa)
- gnas.L (GNAS complex locus L homeolog): implicated via orthology, IEA based on GNAS (Hsa)
- gnas.S (GNAS complex locus S homeolog): implicated via orthology, IEA based on GNAS (Hsa)
- men1.L (menin 1 L homeolog): implicated via orthology, IEA based on MEN1 (Hsa)
- pou1f1.L (POU class 1 homeobox 1 L homeolog): implicated via orthology, IEA based on POU1F1 (Hsa)
- prkca.L (protein kinase C, alpha L homeolog): implicated via orthology, IEA based on PRKCA (Hsa)
- prkca.S (protein kinase C, alpha S homeolog): implicated via orthology, IEA based on PRKCA (Hsa)
- srsf1.L (serine/arginine-rich splicing factor 1 L homeolog): marker via orthology, IEA based on SRSF1 (Hsa)
- srsf1.S (serine/arginine-rich splicing factor 1 S homeolog): marker via orthology, IEA based on SRSF1 (Hsa)

Further genes annotated to more specific terms (73):
- dnmt3a.S (DNA (cytosine-5-)-methyltransferase 3 alpha S homeolog)
- avp.S (arginine vasopressin S homeolog)
- mthfr.S (methylenetetrahydrofolate reductase (NAD(P)H) S homeolog)
- ghr.L (growth hormone receptor L homeolog)
- wfs1.S (Wolfram syndrome 1 (wolframin) S homeolog)
- prl.L (prolactin, gene 1 L homeolog)
- cdh23.L (cadherin-related 23 L homeolog)
- usp8.L (ubiquitin specific peptidase 8 L homeolog)
- lhx4.L (LIM homeobox 4 L homeolog)
- robo1.S (roundabout guidance receptor 1 S homeolog)
- mthfr.L (methylenetetrahydrofolate reductase (NAD(P)H) L homeolog)
- ptgs2.L (prostaglandin-endoperoxide synthase 2 L homeolog)
- btk.L (Bruton tyrosine kinase L homeolog)
- ptgs2.S (prostaglandin-endoperoxide synthase 2S homeolog)
- cdkn1a.S (cyclin-dependent kinase inhibitor 1A S homeolog)
- rnpc3.L (RNA binding region (RNP1, RRM) containing 3 L homeolog)
- igfals.L (insulin like growth factor binding protein acid labile subunit L homeolog)
- aqp2.L (aquaporin 2 L homeolog)
- avpr1b.S (arginine vasopressin receptor 1B S homeolog)
- usp8.S (ubiquitin specific peptidase 8 S homeolog)
- sox3.L (SRY-box 3 L homeolog)
- otx2.S (orthodenticle homeobox 2 S homeolog)
- egfr.L (epidermal growth factor receptor L homeolog)
- dnmt3a.L (DNA (cytosine-5-)-methyltransferase 3 alpha L homeolog)
- gpc3.L (glypican 3 L homeolog)
- prl.2.L (prolactin, gene 2 L homeolog)
- ghr.S (growth hormone receptor S homeolog)
- bmp4.L (bone morphogenetic protein 4 L homeolog)
- spag17.L (sperm associated antigen 17 L homeolog)
- gpr101.S (G protein-coupled receptor 101 S homeolog)
- robo1.L (roundabout guidance receptor 1 L homeolog)
- prl.2.S (prolactin, gene 2 S homeolog)
- bmp4.S (bone morphogenetic protein 4 S homeolog)
- avp.L (arginine vasopressin L homeolog)
- egfr.S (epidermal growth factor receptor S homeolog)
- bglap.S (bone gamma-carboxyglutamate protein S homeolog)
- wfs1.L (Wolfram syndrome 1 (wolframin) L homeolog)
- prlr.S (prolactin receptor S homeolog)
- hpgd.L (15-hydroxyprostaglandin dehydrogenase L homeolog)
- pgr.L (progesterone receptor L homeolog)
- cyfip1.L (cytoplasmic FMR1 interacting protein 1 L homeolog)
- avpr2.S (arginine vasopressin receptor 2 S homeolog)
- cdh23.S (cadherin-related 23 S homeolog)
- gli2.L (GLI family zinc finger 2 L homeolog)
- lhx3.L (LIM homeobox 3 L homeolog)
- pgr.S (progesterone receptor S homeolog)
- otx2.L (orthodenticle homeobox 2 L homeolog)
- gh1.S (growth hormone 1 S homeolog)
- cebpd.S (CCAAT enhancer binding protein delta S homeolog)
- aqp2.S (aquaporin 2 S homeolog)
- cdkn1a.L (cyclin-dependent kinase inhibitor 1A L homeolog)
- cyfip1.S (cytoplasmic FMR1 interacting protein 1 S homeolog)
- gli2.S (GLI family zinc finger 2 S homeolog)
- hpgd.S (15-hydroxyprostaglandin dehydrogenase S homeolog)
- hid1.S (HID1 domain containing S homeolog)
- avpr2c.S (arginine vasopressin receptor 2C, S homeolog)
- avpr2.L (arginine vasopressin receptor 2 L homeolog)
- cisd2.S (CDGSH iron sulfur domain 2 S homeolog)
- gpr101.L (G protein-coupled receptor 101 L homeolog)
- lhx3.S (LIM homeobox 3 S homeolog)
- lhx4.S (LIM homeobox 4 S homeolog)
- prlr.L (prolactin receptor L homeolog)
- aip.L (aryl hydrocarbon receptor interacting protein L homeolog)
- gh1.L (growth hormone 1 L homeolog)
- gpc3.S (glypican 3 S homeolog)
- cisd2.L (CDGSH iron sulfur domain 2 L homeolog)
- sox3.S (SRY-box 3 S homeolog)
- cebpd.L (CCAAT enhancer binding protein delta L homeolog)
- hid1.L (HID1 domain containing L homeolog)
- ghsr.S (growth hormone secretagogue receptor S homeolog)
- ghsr.L (growth hormone secretagogue receptor L homeolog)
- dna2.S (DNA replication helicase/nuclease 2 S homeolog)
- prl.S (prolactin, gene 1 S homeolog)
